cornea development in camera-type eye
Homo sapiens, Gene Ontology annotations

The progression of the cornea over time, from its formation to the mature structure. The cornea is the transparent structure that covers the anterior of the eye.

Identifier: GO:0061303
Parent terms: is a animal gross anatomical part developmental process; part of camera-type eye development
Child terms with annotated genes: avascular cornea development in camera-type eye (1)
Aspect: biological process
Evidence codes: IEA electronic annotation; IMP mutant phenotype; ISS sequence or structural similarity

Genes annotated directly (9):
- WNT6 (Wnt family member 6): involved in, ISS PMID:16258938
- PAX6 (paired box 6): involved in, IMP PMID:7550230
- SOX11 (SRY-box transcription factor 11): involved in, ISS; IEA
- WNT9B (Wnt family member 9B): involved in, ISS PMID:16258938
- WNT2B (Wnt family member 2B): involved in, ISS PMID:16258938
- PRICKLE1 (prickle planar cell polarity protein 1): involved in, IEA
- KRT12 (keratin 12): involved in, IMP PMID:26758872
- FOXE3 (forkhead box E3): involved in, IEA; ISS PMID:17064680
- WNT9A (Wnt family member 9A): involved in, ISS PMID:16258938

Further genes annotated to more specific terms (1):
- ANGPTL7 (angiopoietin like 7)
